Bladder polyp
Homo sapiens, Human Phenotype Ontology gene annotations

An abnormal growth that projects from the mucous membrane of the urinary bladder.

Identifier: HP:0031261
Parent terms: is a Abnormal bladder morphology

Genes with this phenotype in their diseases (1):
- STK11 (serine/threonine kinase 11): Peutz-Jeghers syndrome (OMIM:175200)
